auxin-activated signaling pathway (GO:0009734)
Arabidopsis thaliana, miEAA, GO Annotations indirect mature

microRNAs (3):
- ath-miR160a-5p
- ath-miR160b
- ath-miR160c-5p
